RNF13-related severe early-onset epileptic encephalopathy ORPHA:544503
Homo sapiens, Enrichr library Orphanet Augmented 2021

Set type: genes associated with a disease
Resource: http://www.orphadata.org/

Genes (101):
IRF2, CHURC1, TMBIM4, CREBRF, PNPLA8, PCMTD1, RGS18, COQ10B, SGK3, SIGLEC7, TLR1, AQP9, CLEC12A, TLR8, ACSL1, RNF144B, P2RY13, TANK, TMEM167B, TREM1, STX7, AFTPH, STXBP3, CTBS, S100A8,
TFEC, CD14, HIPK3, TYROBP, FCGR3B, PARP9, FCER1G, SLC31A2, FGR, CYBB, ARL6IP5, CAPZA2, MS4A7, FBXL5, IFIT2, ABI1, GCA, LMBRD1, ASAH1, UBL3, ATP6V1B2, CLEC4A, TNFSF13B, HCK, CREBL2,
DAZAP2, B2M, TLR2, C9orf72, STAM2, MNDA, MPEG1, NCOA4, FPR1, TENT2, S100A9, PNRC1, ITM2B, FPR2, CD86, IGSF6, LILRB2, CCPG1, TMEM9B, CCR1, SIGLEC9, SAT1, CTSS, UBE2W, SDCBP,
CLEC4E, VNN2, FCGR3A, IFNGR1, RNF13, HBP1, OSTF1, PTAFR, LAMP2, FGL2, CLEC7A, MFSD1, SELENOT, MS4A6A, NCF2, GPR34, GSAP, YPEL5, SHOC2, RNASE6, EVI2A, PSEN1, MORC3, FBXL3, NPL,
CLEC5A
